# heparan sulfate proteoglycan catabolic process

Organism: Homo sapiens
Source: Harmonizome dataset GO Biological Process Annotations 2025
Set type: biological process
Association: gene-biological process associations from curated gene annotations
Measurement: association by literature curation

The chemical reactions and pathways resulting in the breakdown of proteoglycan containing heparan sulfate, any member of a group of glycosaminoglycans that have repeat units consisting of alternating alpha-(1->4) linked hexuronic acid and glucosamine residues, the former being a mixture of sulfated and nonsulfated D-glucuronic and L-iduronic acids, and the latter being either sulfated or acetylated on its amino group as well as sulfated on one of its hydroxyl groups. (Gene Ontology, GO_0030200)

Genes (7):
- GPC1 (glypican 1)
- IDUA (alpha-L-iduronidase)
- GLB1 (galactosidase beta 1)
- NAGLU (N-acetyl-alpha-glucosaminidase)
- SGSH (N-sulfoglucosamine sulfohydrolase)
- HPSE (heparanase)
- GNS (glucosamine (N-acetyl)-6-sulfatase)

Link: http://amigo.geneontology.org/amigo/term/GO:0030200
